Organism: Homo sapiens
Source: DisGeNET, curated associations
Class: Disease or Syndrome

Associated genes (5):
- AANAT (aralkylamine N-acetyltransferase): score 0.30; CTD; 1 papers
- CRY1 (cryptochrome circadian regulator 1): score 0.30; CTD; 0 papers
- NFIL3 (nuclear factor, interleukin 3 regulated): score 0.30; CTD; 1 papers
- RORC (RAR related orphan receptor C): score 0.30; CTD; 1 papers
- BHLHE40 (basic helix-loop-helix family member e40): score 0.30; CTD; 1 papers

Disease: Advanced Sleep Phase Syndrome
UMLS: C0751758
